# LINC02252

Organism: Homo sapiens
Source: Enrichr library lncHUB lncRNA Co-Expression
Set type: genes whose expression correlates most with the named gene across public RNA-seq samples
Resource: https://amp.pharm.mssm.edu/lnchub/

Genes (100):
KYAT1, ZCCHC24, PDE8B, PCDHGB6, GRIA3, OR7A17, PCDHGA6, RUFY3, MDGA2, FAM13C, TRIM9, ASIC1, RND2, DSCAM, PCDHGB4, RAB41, CRB1, OLIG2, THRA, GRIK2, PCDHGB1, ST6GAL2, PCDHGA8, NEU4, SERP2,
PCDHGA11, GRIA4, TMEM169, SHD, PCBP4, WASF3, ATP6V1G2, SMIM45, AMER2, SLIT1, IL17D, PCDHGA5, FAM181B, PCDHGA9, DCAKD, PCDHGA7, NCAM1, PURG, GRIK4, TMPRSS5, PCDHGB3, KCNJ10, PCDHGA10, OR5W2, ATAT1,
SMOC1, UST, PCDHGA2, PCDHGA3, OR10K2, PCDHGB2, ZBTB47, MTSS2, BCAN, PCDHGC4, PCDHGB7, HSD11B1L, HIP1R, GPR173, PCDHGB5, PCDHGA12, PCDHGA1, CHADL, KAT2B, CXXC4, APC2, PHLPP1, OLIG1, TLCD5, CADM2,
ZDHHC22, SCD5, FXYD6, ZNF821, GALNT13, ZNF843, SOX6, SLC25A41, PCDHGA4, DCLK2, DEAF1, RTP5, PCDHGC3, SOX8, CMTM5, POLR2F, DNAJC18, CDH20, CSPG5, IQCK, SCG3, PCDHGC5, RFTN2, NICN1, PHYHIPL
